K63-linked polyubiquitin modification-dependent protein binding (GO:0070530)
Caenorhabditis elegans, WormEnrichr library Coexpression Predicted GO Molecular Function 2018

Set type: genes predicted for the term from their co-expression with genes already linked to it

Genes (91):
aakb-1, ace-3, ags-3, anmt-1, asp-19, bli-5, C17H11.6, C27F2.4, C36E6.2, C55A1.1, ceh-20, ceh-48, cit-1.2, cnb-1, cst-1, dct-1, dpy-27, dsh-1, eat-16, egl-9, elt-6, epc-1, epg-7, epg-9, F20D6.9,
F23C8.13, F36D4.4, F54E7.9, fkb-1, fos-1, fox-1, gldi-4, gnrr-2, grdn-1, inx-17, ksr-1, ldb-1, let-19, let-381, lev-8, lgc-54, lhpp-1, lin-26, lin-3, lsy-2, M176.4, maea-1, mgl-1, mig-10, nnt-1,
nsy-7, obr-3, pab-2, pmk-1, pros-1, ptp-4A2, puf-9, R08D7.7, R09D1.13, R12E2.11, rcan-1, rnh-1.0, sax-1, sqst-1, str-101, str-102, str-136, str-149, str-178, str-217, str-250, str-256, str-82, str-88, sucl-1,
sup-12, svh-2, tig-3, timp-1, trx-1, tth-1, twk-18, twk-49, unc-129, unc-96, unc-97, vha-2, wht-1, Y53G8B.1, zfp-3, ZK1053.7
